Organism: Mus musculus
Source: miEAA, miRWalk GO mature

microRNAs (12):
- mmu-miR-124-3p
- mmu-miR-125b-5p
- mmu-miR-15a-5p
- mmu-miR-181a-5p
- mmu-miR-223-3p
- mmu-miR-297a-5p
- mmu-miR-298-5p
- mmu-miR-351-5p
- mmu-mir-483
- mmu-miR-541-5p
- mmu-miR-7b-5p
- mmu-miR-9-5p

microRNA set: GO0050830 defense response to gram positive bacterium
